GPCR secretin protein unspecific (GPCRB)
Therapeutic Target Database, discontinued target



Drugs by highest clinical status
Discontinued in Phase 2: YM-17K (modulator)
Terminated: A-75729 (modulator)
